inviable mononucleate vegetative cell with mislocalized septum and anucleate compartment
Schizosaccharomyces pombe, PomBase single-locus phenotype annotations

A physical cellular phenotype observed in the vegetative growth phase of the life cycle in which a cell is inviable, and contains a single nucleus and an asymmetrically located septum. The septum divides the cell into two compartments, one of which contains the nucleus.

Identifier: FYPO:0001226
Synonyms: inviable mononucleate cell with mislocalized septum during vegetative growth; inviable mononucleate monoseptate vegetative cell with mislocalized septum; inviable mononucleate vegetative cell with abnormal septum location; inviable mononucleate vegetative cell with abnormal septum position; inviable mononucleate vegetative cell with asymmetric septum; inviable mononucleate vegetative cell with asymmetrically located septum
Parent terms: is a inviable mononucleate monoseptate vegetative cell with anucleate compartment; is a mononucleate vegetative cell with mislocalized septum and anucleate compartment
Child terms with annotated genes: inviable elongated mononucleate vegetative cell with mislocalized septum (1)

Genes whose perturbation gives this phenotype (3):
- cwf15 (protein Cwf15): cwf15-32 (unknown, Not assayed or wild type, microscopy) PMID:29162938
- cdc16 (two-component GAP Cdc16): cdc16-116 (amino_acid_mutation, Not assayed or wild type, microscopy) PMID:762020; cdc16-116 (amino_acid_mutation, Not assayed or wild type, microscopy) PMID:10381387
- csc1 (FHA domain-containing protein): csc1delta (deletion, microscopy) PMID:22119525

Further genes annotated to more specific terms (1):
- tbf1 (DNA-binding factor Trf1)
